Organism: Mus musculus
Source: miEAA, GO Annotations indirect mature

microRNAs (19):
mmu-miR-342-3p, mmu-miR-133a-3p, mmu-miR-466l-3p, mmu-miR-467g, mmu-miR-713, mmu-miR-466o-3p, mmu-miR-876-3p, mmu-miR-377-3p, mmu-miR-466m-3p, mmu-miR-1942, mmu-miR-140-5p, mmu-miR-1188-5p, mmu-miR-1264-3p, mmu-miR-139-5p, mmu-miR-466a-3p, mmu-miR-466d-3p, mmu-miR-297b-3p, mmu-miR-350-3p, mmu-miR-466e-3p

microRNA set: photoreceptor cell terminal bouton (GO:1990796)
